Organism: Gallus gallus
Source: Gene Ontology annotations
Aspect: biological process
Evidence codes: IEA electronic annotation; TAS traceable author statement

Genes annotated directly (3):
- SIX5 (SIX homeobox 5): involved in, IEA
- NR5A1 (nuclear receptor subfamily 5 group A member 1): involved in, IEA
- DMRT1 (doublesex and mab-3 related transcription factor 1): involved in, TAS PMID:11029061

GO term: male sex determination
The specification of male sex of an individual organism.
Identifier: GO:0030238
Parent terms: is a sex determination; part of multicellular organism development
